# Functional abnormality of the middle ear

Organism: Homo sapiens
Source: Human Phenotype Ontology gene annotations
Further genes annotated only to more specific terms: 415

An abnormality of the function of the middle ear.

Genes with this phenotype in their diseases (1):
- FGFR3 (fibroblast growth factor receptor 3): Achondroplasia (ORPHA:15, frequent)

Identifier: HP:0011452
Parent terms: is a Abnormality of the middle ear
Child terms with annotated genes: Conductive hearing impairment (411); Abnormal middle ear reflexes (6)
